microRNA set: regulation of RNA metabolic process
Species: Homo sapiens
Database: miEAA, miRPathDB GO Biological process mature

microRNAs (312):
hsa-let-7a-3p hsa-let-7a-5p hsa-let-7b-3p hsa-let-7b-5p hsa-let-7c-3p hsa-let-7c-5p hsa-let-7e-5p hsa-let-7f-1-3p hsa-let-7f-2-3p hsa-let-7g-3p hsa-miR-100-5p hsa-miR-101-3p hsa-miR-103a-3p hsa-miR-106a-5p hsa-miR-106b-5p hsa-miR-107 hsa-miR-10a-5p hsa-miR-10b-5p hsa-miR-1179 hsa-miR-1181 hsa-miR-1185-1-3p hsa-miR-1185-2-3p hsa-miR-1207-5p hsa-miR-1229-3p hsa-miR-1246
hsa-miR-1252-3p hsa-miR-1255a hsa-miR-1255b-5p hsa-miR-1257 hsa-miR-125a-5p hsa-miR-125b-5p hsa-miR-126-3p hsa-miR-126-5p hsa-miR-1277-5p hsa-miR-128-1-5p hsa-miR-128-2-5p hsa-miR-128-3p hsa-miR-130a-3p hsa-miR-130b-3p hsa-miR-133b hsa-miR-1343-5p hsa-miR-135a-5p hsa-miR-135b-5p hsa-miR-138-5p hsa-miR-139-5p hsa-miR-140-5p hsa-miR-141-3p hsa-miR-143-3p hsa-miR-144-3p hsa-miR-144-5p
hsa-miR-145-5p hsa-miR-146a-5p hsa-miR-148a-3p hsa-miR-149-5p hsa-miR-153-3p hsa-miR-155-3p hsa-miR-155-5p hsa-miR-15a-5p hsa-miR-15b-5p hsa-miR-16-5p hsa-miR-17-3p hsa-miR-17-5p hsa-miR-181a-5p hsa-miR-181b-5p hsa-miR-181c-5p hsa-miR-181d-5p hsa-miR-182-5p hsa-miR-183-5p hsa-miR-184 hsa-miR-185-5p hsa-miR-186-5p hsa-miR-18a-5p hsa-miR-190a-3p hsa-miR-195-5p hsa-miR-196b-5p
hsa-miR-198 hsa-miR-199a-3p hsa-miR-199a-5p hsa-miR-199b-5p hsa-miR-19a-3p hsa-miR-19b-3p hsa-miR-200a-3p hsa-miR-200a-5p hsa-miR-200b-3p hsa-miR-200b-5p hsa-miR-200c-3p hsa-miR-200c-5p hsa-miR-202-3p hsa-miR-203a-3p hsa-miR-203a-5p hsa-miR-204-5p hsa-miR-205-5p hsa-miR-2054 hsa-miR-206 hsa-miR-20a-5p hsa-miR-20b-5p hsa-miR-21-5p hsa-miR-210-3p hsa-miR-2110 hsa-miR-212-3p
hsa-miR-214-3p hsa-miR-215-5p hsa-miR-218-5p hsa-miR-219a-5p hsa-miR-22-3p hsa-miR-221-3p hsa-miR-222-3p hsa-miR-223-3p hsa-miR-2277-5p hsa-miR-23a-3p hsa-miR-23b-3p hsa-miR-24-3p hsa-miR-25-3p hsa-miR-26a-5p hsa-miR-27a-3p hsa-miR-27b-3p hsa-miR-296-3p hsa-miR-29a-3p hsa-miR-29b-3p hsa-miR-29c-3p hsa-miR-300 hsa-miR-301a-3p hsa-miR-301a-5p hsa-miR-301b-3p hsa-miR-302a-5p
hsa-miR-30b-5p hsa-miR-30c-5p hsa-miR-30d-5p hsa-miR-30e-5p hsa-miR-31-3p hsa-miR-31-5p hsa-miR-3150a-3p hsa-miR-3153 hsa-miR-3175 hsa-miR-3177-3p hsa-miR-3191-5p hsa-miR-32-5p hsa-miR-320b hsa-miR-320c hsa-miR-324-5p hsa-miR-326 hsa-miR-329-5p hsa-miR-331-3p hsa-miR-339-3p hsa-miR-33a-5p hsa-miR-342-5p hsa-miR-34a-3p hsa-miR-34a-5p hsa-miR-34b-5p hsa-miR-34c-5p
hsa-miR-3606-3p hsa-miR-3609 hsa-miR-363-3p hsa-miR-367-3p hsa-miR-3680-3p hsa-miR-3692-3p hsa-miR-376a-3p hsa-miR-376b-3p hsa-miR-376c-3p hsa-miR-378a-3p hsa-miR-381-3p hsa-miR-3925-3p hsa-miR-3973 hsa-miR-410-3p hsa-miR-422a hsa-miR-423-3p hsa-miR-423-5p hsa-miR-424-5p hsa-miR-425-3p hsa-miR-425-5p hsa-miR-4262 hsa-miR-4278 hsa-miR-429 hsa-miR-4295 hsa-miR-4302
hsa-miR-4325 hsa-miR-4467 hsa-miR-449a hsa-miR-4509 hsa-miR-450b-5p hsa-miR-452-5p hsa-miR-454-3p hsa-miR-4653-5p hsa-miR-4666a-3p hsa-miR-4671-5p hsa-miR-4693-5p hsa-miR-4712-5p hsa-miR-4720-3p hsa-miR-4761-3p hsa-miR-4762-5p hsa-miR-4763-3p hsa-miR-4768-5p hsa-miR-4795-3p hsa-miR-4804-3p hsa-miR-484 hsa-miR-486-3p hsa-miR-488-5p hsa-miR-490-5p hsa-miR-491-5p hsa-miR-493-3p
hsa-miR-494-3p hsa-miR-495-3p hsa-miR-497-5p hsa-miR-5011-5p hsa-miR-503-5p hsa-miR-505-3p hsa-miR-505-5p hsa-miR-507 hsa-miR-513a-3p hsa-miR-513c-3p hsa-miR-518c-3p hsa-miR-519a-3p hsa-miR-519b-3p hsa-miR-519c-3p hsa-miR-519d-3p hsa-miR-520d-5p hsa-miR-524-5p hsa-miR-541-5p hsa-miR-543 hsa-miR-548aa hsa-miR-548ac hsa-miR-548ae-3p hsa-miR-548ah-3p hsa-miR-548ah-5p hsa-miR-548aj-3p
hsa-miR-548am-3p hsa-miR-548ap-3p hsa-miR-548aq-3p hsa-miR-548as-3p hsa-miR-548at-3p hsa-miR-548at-5p hsa-miR-548ay-3p hsa-miR-548bb-3p hsa-miR-548c-3p hsa-miR-548d-3p hsa-miR-548e-5p hsa-miR-548h-3p hsa-miR-548j-3p hsa-miR-548l hsa-miR-548n hsa-miR-548t-3p hsa-miR-548x-3p hsa-miR-548z hsa-miR-557 hsa-miR-5681a hsa-miR-5681b hsa-miR-5688 hsa-miR-5692a hsa-miR-590-5p hsa-miR-604
hsa-miR-605-3p hsa-miR-607 hsa-miR-6076 hsa-miR-6083 hsa-miR-6126 hsa-miR-615-3p hsa-miR-619-3p hsa-miR-624-3p hsa-miR-628-3p hsa-miR-638 hsa-miR-646 hsa-miR-647 hsa-miR-651-3p hsa-miR-6512-5p hsa-miR-656-3p hsa-miR-664a-3p hsa-miR-6731-5p hsa-miR-6732-5p hsa-miR-6733-5p hsa-miR-6739-5p hsa-miR-6763-5p hsa-miR-6777-5p hsa-miR-6789-5p hsa-miR-6797-3p hsa-miR-6800-5p
hsa-miR-6809-3p hsa-miR-6820-5p hsa-miR-6824-5p hsa-miR-6825-5p hsa-miR-6826-5p hsa-miR-6833-3p hsa-miR-6835-3p hsa-miR-6838-5p hsa-miR-6878-5p hsa-miR-6885-5p hsa-miR-6887-5p hsa-miR-6889-5p hsa-miR-7-1-3p hsa-miR-7159-5p hsa-miR-744-5p hsa-miR-770-5p hsa-miR-7844-5p hsa-miR-8076 hsa-miR-8085 hsa-miR-8485 hsa-miR-877-5p hsa-miR-885-5p hsa-miR-889-3p hsa-miR-892b hsa-miR-9-3p
hsa-miR-9-5p hsa-miR-92a-1-5p hsa-miR-92a-2-5p hsa-miR-92a-3p hsa-miR-92b-3p hsa-miR-93-5p hsa-miR-942-5p hsa-miR-95-5p hsa-miR-96-5p hsa-miR-98-3p hsa-miR-98-5p hsa-miR-99a-5p
